Premature chromatid separation
Homo sapiens, Human Phenotype Ontology gene annotations

The presence of premature sister chromatid segregation.

Identifier: HP:0200024
Parent terms: is a Abnormality of chromosome segregation
Child terms with annotated genes: Premature separation of centromeric heterochromatin (1)

Genes with this phenotype in their diseases (3):
- BUB1B (BUB1 mitotic checkpoint serine/threonine kinase B): Premature Chromatid Separation Trait (OMIM:176430); mosaic variegated aneuploidy syndrome 1 (OMIM:257300)
- TRIP13 (thyroid hormone receptor interactor 13): mosaic variegated aneuploidy syndrome 3 (OMIM:617598, 3/3)
- TSC1 (TSC complex subunit 1): tuberous sclerosis 1 (OMIM:191100)

Further genes annotated to more specific terms (1):
ESCO2
